# PMC2861325__F9

Organism: Homo sapiens
Source: Harmonizome dataset PFOCR Pathway Figure Associations 2023
Set type: pathway

An Ingenuity pathway analysis containing about half of the genes in subfactor 8 of Myc factor 6 (Pathway Figure Optical Character Recognition, )

Genes (41):
- HSPA9 (heat shock protein family A (Hsp70) member 9)
- ARRB2 (arrestin beta 2)
- ARF1 (ARF GTPase 1)
- GLO1 (glyoxalase I)
- CDC7 (cell division cycle 7)
- PSMD2 (proteasome 26S subunit ubiquitin receptor, non-ATPase 2)
- PSMD11 (proteasome 26S subunit, non-ATPase 11)
- TP53 (tumor protein p53)
- NEK2 (NIMA related kinase 2)
- BUB1 (BUB1 mitotic checkpoint serine/threonine kinase)
- TUBG1 (tubulin gamma 1)
- ARRB1 (arrestin beta 1)
- AURKB (aurora kinase B)
- BUB1B (BUB1 mitotic checkpoint serine/threonine kinase B)
- VDAC1 (voltage dependent anion channel 1)
- YWHAZ (tyrosine 3-monooxygenase/tryptophan 5-monooxygenase activation protein zeta)
- BACH2 (BACH transcriptional regulator 2)
- GAPDH (glyceraldehyde-3-phosphate dehydrogenase)
- AURKA (aurora kinase A)
- PBK (PDZ binding kinase)
- TTK (TTK protein kinase)
- TUBA1C (tubulin alpha 1c)
- UBE2S (ubiquitin conjugating enzyme E2 S)
- PPIA (peptidylprolyl isomerase A)
- EIF4G1 (eukaryotic translation initiation factor 4 gamma 1)
- SOD1 (superoxide dismutase 1)
- HNRNPR (heterogeneous nuclear ribonucleoprotein R)
- GOSR2 (golgi SNAP receptor complex member 2)
- RAC1 (Rac family small GTPase 1)
- IPO7 (importin 7)
- MYC (MYC proto-oncogene, bHLH transcription factor)
- PROX1 (prospero homeobox 1)
- RPL7 (ribosomal protein L7)
- PSMB7 (proteasome 20S subunit beta 7)
- CCT3 (chaperonin containing TCP1 subunit 3)
- CHEK1 (checkpoint kinase 1)
- RACGAP1 (Rac GTPase activating protein 1)
- STIP1 (stress induced phosphoprotein 1)
- LRRC59 (leucine rich repeat containing 59)
- PSMA3 (proteasome 20S subunit alpha 3)
- PSMA7 (proteasome 20S subunit alpha 7)

Study: PMC2861325
Link: https://pfocr.wikipathways.org/figures/PMC2861325__F9.html
